Organism: Homo sapiens
Source: miEAA, miRTarBase mature

microRNAs (35):
hsa-miR-155-5p, hsa-miR-5703, hsa-miR-4516, hsa-miR-3685, hsa-miR-4668-5p, hsa-miR-8068, hsa-miR-6792-3p, hsa-miR-5087, hsa-miR-4446-5p, hsa-miR-337-3p, hsa-miR-4691-5p, hsa-miR-26b-5p, hsa-miR-4428, hsa-miR-202-5p, hsa-miR-6875-3p, hsa-miR-204-5p, hsa-miR-5006-3p, hsa-miR-211-5p, hsa-miR-4279, hsa-miR-4659a-3p, hsa-miR-4434, hsa-miR-34b-3p, hsa-miR-6832-3p, hsa-miR-627-3p, hsa-miR-335-5p,
hsa-miR-942-5p, hsa-miR-623, hsa-miR-100-5p, hsa-miR-5003-3p, hsa-miR-4464, hsa-miR-140-3p, hsa-miR-4659b-3p, hsa-miR-4748, hsa-miR-384, hsa-miR-4755-5p

microRNA set: 2022-03-01 00:00:00
